DRONEDARONE
Homo sapiens, Probes & Drugs

Targets (46):
- ABCB11 (ATP binding cassette subfamily B member 11): cellular pActivity 4.13
- ADORA3 (adenosine A3 receptor): biochemical pActivity 5.81
- ADRA1A (adrenoceptor alpha 1A): antagonist; cellular pActivity 5.23
- ADRA1B (adrenoceptor alpha 1B): antagonist
- ADRA1D (adrenoceptor alpha 1D): antagonist
- ADRA2A (adrenoceptor alpha 2A): antagonist; biochemical pActivity 4.87
- ADRA2B (adrenoceptor alpha 2B): antagonist
- ADRA2C (adrenoceptor alpha 2C): antagonist
- ADRB1 (adrenoceptor beta 1): antagonist
- CACNA1C (calcium voltage-gated channel subunit alpha1 C): inhibitor; cellular pActivity 6.4
- CACNA1D (calcium voltage-gated channel subunit alpha1 D): inhibitor
- CACNA1F (calcium voltage-gated channel subunit alpha1 F): inhibitor
- CACNA1S (calcium voltage-gated channel subunit alpha1 S): inhibitor
- CACNB1 (calcium voltage-gated channel auxiliary subunit beta 1): inhibitor
- CACNB2 (calcium voltage-gated channel auxiliary subunit beta 2): inhibitor
- CACNB3 (calcium voltage-gated channel auxiliary subunit beta 3): inhibitor
- CACNB4 (calcium voltage-gated channel auxiliary subunit beta 4): inhibitor
- CHRM1 (cholinergic receptor muscarinic 1): cellular pActivity 5.11
- CHRM2 (cholinergic receptor muscarinic 2): biochemical pActivity 5.62
- DRD1 (dopamine receptor D1): biochemical pActivity 5.27
- DRD3 (dopamine receptor D3): biochemical pActivity 6.19
- ESR1 (estrogen receptor 1): biochemical pActivity 5.33
- HRH3 (histamine receptor H3): biochemical pActivity 4.55
- HTR1A (5-hydroxytryptamine receptor 1A): biochemical pActivity 5.76
- KCNA5 (potassium voltage-gated channel subfamily A member 5): blocker, inhibitor; biochemical pActivity 5.63; cellular pActivity 5.62
- KCND3 (potassium voltage-gated channel subfamily D member 3): inhibitor
- KCNH2 (potassium voltage-gated channel subfamily H member 2): inhibitor; biochemical pActivity 6.01
- KCNJ12 (potassium inwardly rectifying channel subfamily J member 12): inhibitor
- KCNJ14 (potassium inwardly rectifying channel subfamily J member 14): inhibitor
- KCNJ2 (potassium inwardly rectifying channel subfamily J member 2): inhibitor
- KCNJ3 (potassium inwardly rectifying channel subfamily J member 3): inhibitor
- KCNJ4 (potassium inwardly rectifying channel subfamily J member 4): inhibitor
- KCNK2 (potassium two pore domain channel subfamily K member 2): inhibitor
- KCNQ1 (potassium voltage-gated channel subfamily Q member 1): inhibitor
- NLRP3 (NLR family pyrin domain containing 3): biochemical pActivity 5.17
- OPRM1 (opioid receptor mu 1): biochemical pActivity 5.51
- PDE4A (phosphodiesterase 4A): biochemical pActivity 4.77
- PGR (progesterone receptor): biochemical pActivity 6.19
- REP: biochemical pActivity 5.41
- SCN5A (sodium voltage-gated channel alpha subunit 5): inhibitor
- SLC6A2 (solute carrier family 6 member 2): biochemical pActivity 5.4
- SLC6A3 (solute carrier family 6 member 3): biochemical pActivity 5.76
- SLC6A4 (solute carrier family 6 member 4): biochemical pActivity 5.48
- SLC8A1 (solute carrier family 8 member A1): inhibitor
- TBXA2R (thromboxane A2 receptor): cellular pActivity 4.83
- THRA (thyroid hormone receptor alpha): inhibitor
